# structural constituent of ribosome

Organism: Bos taurus
Source: Gene Ontology annotations
Aspect: molecular function
Evidence codes: HDA high-throughput direct assay; IBA biological aspect of ancestor; IDA direct assay; IEA electronic annotation; ISS sequence or structural similarity

The action of a molecule that contributes to the structural integrity of the ribosome.

Genes annotated directly (30):
- MRPS15 (mitochondrial ribosomal protein S15): enables, HDA PMID:11402041; IEA
- MRPS14 (mitochondrial ribosomal protein S14): enables, HDA PMID:11402041; IEA; IBA
- MRPS26 (mitochondrial ribosomal protein S26): enables, HDA PMID:11402041
- RPS23 (ribosomal protein S23): enables, IEA; ISS; IBA
- MRPS2 (mitochondrial ribosomal protein S2): enables, HDA PMID:11402041; IEA; IBA
- RPL10 (ribosomal protein L10): enables, IEA; IBA; ISS
- MRPS5 (mitochondrial ribosomal protein S5): enables, HDA PMID:11402041; IEA; IBA
- RPL24 (ribosomal protein L24): enables, IEA; ISS; IBA
- MRPL55 (mitochondrial ribosomal protein L55): enables, IDA PMID:11551941; IEA; IBA
- DAP3 (death associated protein 3): enables, HDA PMID:11402041; IBA
- RPL10L (ribosomal protein L10 like): enables, IEA; ISS; IBA
- MRPS16 (mitochondrial ribosomal protein S16): enables, HDA PMID:11402041; IEA; IBA
- MRPL52 (mitochondrial ribosomal protein L52): enables, IDA PMID:11551941; IEA
- MRPL45 (mitochondrial ribosomal protein L45): enables, ISS (part of mitochondrial translation; part of mitochondrial large ribosomal subunit)
- MRPS25 (mitochondrial ribosomal protein S25): enables, IDA PMID:10938081; HDA PMID:11402041; IEA; IBA
- MRPS24 (mitochondrial ribosomal protein S24): enables, HDA PMID:11402041
- MRPS34 (mitochondrial ribosomal protein S34): enables, HDA PMID:11402041; IEA; IBA
- MRPS11 (mitochondrial ribosomal protein S11): enables, HDA PMID:11402041; IEA; IBA
- MRPS6 (mitochondrial ribosomal protein S6): enables, HDA PMID:11402041; IEA; IBA
- MRPS22 (mitochondrial ribosomal protein S22): enables, HDA PMID:11402041; IBA; IEA
- MRPS21 (mitochondrial ribosomal protein S21): enables, HDA PMID:11402041; IEA
- MRPS7 (mitochondrial ribosomal protein S7): enables, HDA PMID:11402041; IBA
- MRPL57 (mitochondrial ribosomal protein L57): enables, HDA PMID:11402041; IBA; IEA
- MRPL10 (mitochondrial ribosomal protein L10): enables, IDA PMID:11551941; IBA
- MRPS18B (mitochondrial ribosomal protein S18B): enables, HDA PMID:11402041; IEA
- MRPL51 (mitochondrial ribosomal protein L51): enables, HDA PMID:11402041; IDA PMID:11551941; IEA; IBA
- MRPS18A (mitochondrial ribosomal protein S18A): enables, HDA PMID:11402041; IEA; IBA
- MRPS35 (mitochondrial ribosomal protein S35): enables, HDA PMID:11402041; IEA; IBA
- MRPS23 (mitochondrial ribosomal protein S23): enables, HDA PMID:11402041; IEA
- MRPS12 (mitochondrial ribosomal protein S12): enables, HDA PMID:11402041; IEA; IBA

Genes annotated directly: enables, IBA; IEA (6):
A0A0A0MPA4, A0A3Q1MTI8, MRPS28, RPLP0, RPS10, RPS25

Genes annotated directly: enables, IEA; IBA (159):
A0A3Q1LNR2, A0A3Q1LNV2, A0A3Q1LQ19, A0A3Q1LQD0, A0A3Q1LRX4, A0A3Q1LS99, A0A3Q1LST0, A0A3Q1LUD4, A0A3Q1LVC3, A0A3Q1LX62, A0A3Q1LZ14, A0A3Q1M4M0, A0A3Q1M547, A0A3Q1M695, A0A3Q1MB96, A0A3Q1MBQ4, A0A3Q1MFH1, A0A3Q1MN57, A0A3Q1MP79, A0A452DJ23, E1B7A8, E1B8G4, E1B8L7, E1B983, E1BAT6,
E1BE42, E1BEQ3, E1BFM3, E1BFX3, E1BGR6, E1BGR7, E1BHA5, E1BHM9, E1BLY1, F1MDX5, F1MFF4, F1MG09, F1MHJ6, F1MJ14, F1MJH2, F1MM67, F1MQJ8, F1MR01, F1MUM6, F1N0W3, F1N3R2, G3MWX5, G3MX45, G3MXR3, G3MXR5,
G3MYE2, G3N0K3, G3N0T8, G3N1F5, G3N206, G3N267, G3N288, G3N2H8, G3N2R1, LOC101902561, LOC101903301, LOC101906221, LOC101906914, LOC107132395, LOC107132672, LOC132344312, LOC132344467, LOC511302, LOC619131, LOC781576, MRPL1, MRPL11, MRPL12, MRPL13, MRPL15,
MRPL16, MRPL17, MRPL19, MRPL2, MRPL20, MRPL22, MRPL24, MRPL27, MRPL28, MRPL3, MRPL30, MRPL32, MRPL4, MRPL43, MRPL46, MRPL47, MRPL49, MRPL9, MRPS18C, MRPS9, RPL11, RPL12, RPL13, RPL13A, RPL14,
RPL15, RPL17, RPL18, RPL18A, RPL19, RPL22L1, RPL23, RPL23A, RPL26, RPL26L1, RPL27, RPL27A, RPL29, RPL3, RPL30, RPL31, RPL34, RPL35, RPL35A, RPL36, RPL36A, RPL37, RPL38, RPL39, RPL3L,
RPL4, RPL5, RPL6, RPL8, RPL9, RPLP1, RPS11, RPS12, RPS13, RPS15, RPS15A, RPS16, RPS17, RPS18, RPS19, RPS2, RPS20, RPS21, RPS24, RPS26, RPS27, RPS27A, RPS27L, RPS28, RPS29,
RPS3, RPS3A, RPS4X, RPS5, RPS7, RPS8, RPS9, RPSA, UBA52

Genes annotated directly: enables, IBA (11):
MRPL54, METTL17, RPL7, ISG15, UBB, A0A3Q1LP69, F1N7A3, UBC, MRPL48, MRPL21, A0A3Q1LKR0

Genes annotated directly: enables, IEA (131):
A0AAA9TZ22, LOC112446508, F1MH76, LOC112446517, LOC100336029, A0AAA9TWJ2, LOC112444361, MRPS31, RPS14, E1B8K9, LOC112447951, A0ABI0NP59, LOC112445278, LOC112443250, MRPL14, LOC112445624, LOC783641, RPL7A, LOC112448896, A0ABI0NL64, A0AAA9STC1, A0AAA9SP49, LOC506989, LOC112444550, LOC112443373,
A0AAA9T6Z8, A0AAA9T308, A0A3Q1N4C6, A0ABI0P1Y3, LOC112443256, MRPS30, FAU, LOC112444934, LOC112444658, MRPS17, RPL37A, LOC112441669, LOC112443351, LOC112448273, MRPL34, LOC112447641, A0ABI0NWA3, A0AAA9T1N2, LOC112447940, A0AAA9RVX2, LOC112445550, LOC112447935, LOC112448158, A0AAF6ZQK7, F6PWD5,
LOC101907658, LOC112441910, LOC112445685, LOC112441890, RPS4Y1, NPAS2, A0A3Q1LVA3, LOC112447962, A0AAA9SWR2, LOC112446528, LOC112442420, LOC112448943, LOC112444682, LOC101904442, LOC101905894, RPL28, LOC107132967, LOC112444539, A0ABI0NNG6, A0AAA9SCY6, LOC112448583, A0AAA9SZZ4, VWA1, MRPL23, LOC112448430,
LOC112444932, RPL21, LOC112443528, LOC112446060, LOC112445209, RPL10A, LOC112447631, F1MKZ5, LOC112442758, A0ABI0P6I3, A0AAA9SFF4, LOC112443038, LOC112447652, LOC112446883, A0AAF6Z153, MRPL35, LOC112444680, LOC112441921, LOC112447896, E1BF33, A0AAA9T6K1, MRPL37, LOC112446836, LOC112443362, LOC112443049,
MRPL18, A0AAF6YQW5, LOC112446483, LOC112443267, LOC112446905, RPS6, MRPL41, LOC112443598, LOC112443882, RPLP2, LOC112449622, RSL24D1, LOC112443909, RPL22, LOC107131456, A0AAA9SVG2, A0AAA9T879, LOC112449148, RPL32, LOC112443340, A0ABI0NU00, A0ABI0NV81, LOC112447570, G3X7N2, A0ABI0NS48,
LOC112446893, A0AAA9SX02, LOC112445416, A0A3Q1LWC9, LOC112444681, MRPL33

Complexes and other annotated entities (90):
- 12S ribosomal RNA: enables, IEA
- 16S ribosomal RNA: enables, IEA
- 5S ribosomal RNA (ENSBTAG00000028153.2): enables, IEA
- 5S ribosomal RNA (ENSBTAG00000028324.2): enables, IEA
- 5S ribosomal RNA (ENSBTAG00000028362.2): enables, IEA
- 5S ribosomal RNA (ENSBTAG00000028457.2): enables, IEA
- 5S ribosomal RNA (ENSBTAG00000028588.2): enables, IEA
- 5S ribosomal RNA (ENSBTAG00000028683.2): enables, IEA
- 5S ribosomal RNA (ENSBTAG00000028814.2): enables, IEA
- 5S ribosomal RNA (ENSBTAG00000028847.2): enables, IEA
- 5S ribosomal RNA (ENSBTAG00000028857.2): enables, IEA
- 5S ribosomal RNA (ENSBTAG00000028938.2): enables, IEA
- 5S ribosomal RNA (ENSBTAG00000028988.3): enables, IEA
- 5S ribosomal RNA (ENSBTAG00000029127.2): enables, IEA
- 5S ribosomal RNA (ENSBTAG00000029159.2): enables, IEA
- 5S ribosomal RNA (ENSBTAG00000029292.2): enables, IEA
- 5S ribosomal RNA (ENSBTAG00000029317.2): enables, IEA
- 5S ribosomal RNA (ENSBTAG00000029474.2): enables, IEA
- 5S ribosomal RNA (ENSBTAG00000029491.2): enables, IEA
- 5S ribosomal RNA (ENSBTAG00000029592.2): enables, IEA
- 5S ribosomal RNA (ENSBTAG00000029663.2): enables, IEA
- 5S ribosomal RNA (ENSBTAG00000031677.2): enables, IEA
- 5S ribosomal RNA (ENSBTAG00000032728.2): enables, IEA
- 5S ribosomal RNA (ENSBTAG00000034187.2): enables, IEA
- 5S ribosomal RNA (ENSBTAG00000036553.2): enables, IEA
- 5S ribosomal RNA (ENSBTAG00000036616.2): enables, IEA
- 5S ribosomal RNA (ENSBTAG00000036646.2): enables, IEA
- 5S ribosomal RNA (ENSBTAG00000036732.2): enables, IEA
- 5S ribosomal RNA (ENSBTAG00000036933.2): enables, IEA
- 5S ribosomal RNA (ENSBTAG00000036942.3): enables, IEA
- 5S ribosomal RNA (ENSBTAG00000036978.2): enables, IEA
- 5S ribosomal RNA (ENSBTAG00000037010.2): enables, IEA
- 5S ribosomal RNA (ENSBTAG00000037026.2): enables, IEA
- 5S ribosomal RNA (ENSBTAG00000037096.2): enables, IEA
- 5S ribosomal RNA (ENSBTAG00000037111.2): enables, IEA
- 5S ribosomal RNA (ENSBTAG00000037199.2): enables, IEA
- 5S ribosomal RNA (ENSBTAG00000043647.2): enables, IEA
- 5S ribosomal RNA (ENSBTAG00000043651.2): enables, IEA
- 5S ribosomal RNA (ENSBTAG00000043660.2): enables, IEA
- 5S ribosomal RNA (ENSBTAG00000043666.2): enables, IEA
- 5S ribosomal RNA (ENSBTAG00000043711.2): enables, IEA
- 5S ribosomal RNA (ENSBTAG00000043721.2): enables, IEA
- 5S ribosomal RNA (ENSBTAG00000043744.2): enables, IEA
- 5S ribosomal RNA (ENSBTAG00000043758.2): enables, IEA
- 5S ribosomal RNA (ENSBTAG00000043791.2): enables, IEA
- 5S ribosomal RNA (ENSBTAG00000043792.2): enables, IEA
- 5S ribosomal RNA (ENSBTAG00000043799.2): enables, IEA
- 5S ribosomal RNA (ENSBTAG00000043833.2): enables, IEA
- 5S ribosomal RNA (ENSBTAG00000043846.2): enables, IEA
- 5S ribosomal RNA (ENSBTAG00000043866.2): enables, IEA
- 5S ribosomal RNA (ENSBTAG00000043873.2): enables, IEA
- 5S ribosomal RNA (ENSBTAG00000043896.2): enables, IEA
- 5S ribosomal RNA (ENSBTAG00000043918.2): enables, IEA
- 5S ribosomal RNA (ENSBTAG00000043920.2): enables, IEA
- 5S ribosomal RNA (ENSBTAG00000043927.2): enables, IEA
- 5S ribosomal RNA (ENSBTAG00000044300.2): enables, IEA
- 5S ribosomal RNA (ENSBTAG00000044546.3): enables, IEA
- 5S ribosomal RNA (ENSBTAG00000044560.2): enables, IEA
- 5S ribosomal RNA (ENSBTAG00000045944.2): enables, IEA
- 5S ribosomal RNA (ENSBTAG00000046179.2): enables, IEA
- 5S ribosomal RNA (ENSBTAG00000046619.2): enables, IEA
- 5S ribosomal RNA (ENSBTAG00000047115.2): enables, IEA
- 5S ribosomal RNA (ENSBTAG00000047273.2): enables, IEA
- 5S ribosomal RNA (ENSBTAG00000049033.1): enables, IEA
- 5S ribosomal RNA (ENSBTAG00000049693.1): enables, IEA
- 5S ribosomal RNA (ENSBTAG00000049857.1): enables, IEA
- 5S ribosomal RNA (ENSBTAG00000054007.1): enables, IEA
- 5S rRNA: enables, IEA
- l-rRNA (ENSBTAG00000043570.1): enables, IEA
- large subunit ribosomal RNA: enables, IEA
- lncRNA (ENSBTAG00000049057.2): enables, IEA
- lncRNA (ENSBTAG00000051730.2): enables, IEA
- lncRNA (ENSBTAG00000052369.2): enables, IEA
- lncRNA (ENSBTAG00000059335.1): enables, IEA
- lncRNA (ENSBTAG00000061114.1): enables, IEA
- lncRNA (ENSBTAG00000061680.1): enables, IEA
- lncRNA (ENSBTAG00000062582.1): enables, IEA
- lncRNA (ENSBTAG00000068141.1): enables, IEA
- lncRNA (ENSBTAG00000069274.1): enables, IEA
- long non-coding RNA NONBTAT015717.2: enables, IEA
- long non-coding RNA NONBTAT015718.2: enables, IEA
- long non-coding RNA NONBTAT015719.2: enables, IEA
- long non-coding RNA NONBTAT029806.1: enables, IEA
- partial 12S ribosomal RNA: enables, IEA
- partial 16S ribosomal RNA: enables, IEA
- partial large subunit ribosomal RNA: enables, IEA
- partial small subunit ribosomal RNA: enables, IEA
- ribosomal RNA: enables, IEA
- similar to 12S ribosomal RNA: enables, IEA
- similar to 16S ribosomal RNA: enables, IEA

Identifier: GO:0003735
Parent terms: is a structural molecule activity
